regulation of phosphoprotein phosphatase activity (GO:0043666)
Caenorhabditis elegans, WormEnrichr library GO Biological Process AutoRIF Predicted zscore

Set type: genes predicted for the term from their co-expression with genes already linked to it

Genes (200):
aakg-1, afd-1, ama-1, apc-17, arid-1, athp-2, atm-1, attf-3, B0511.12, baz-2, bet-1, bltp-2, cam-1, cbp-1, cdh-4, ced-1, ced-5, ceh-44, chd-7, cip-2A, cls-3, cmtr-1, cnk-1, cnt-2, csk-1,
daf-1, daf-15, daf-2, dcap-2, denn-4, depd-5, dgk-4, dhc-1, dhhc-8, dip-2, dock-11, dpy-21, dpy-28, eel-1, egl-27, emb-5, F07C6.4, F25B4.3, F26F12.3, F39C12.1, F54B3.1, F55F10.1, fhip-1, fnip-2, frl-1,
frm-1, gap-3, gck-4, gcn-2, gei-8, gldi-3, grk-1, hecd-1, him-1, hmr-1, hpo-11, hrpu-1, hsf-1, ints-1, ints-3, jmjd-2, K10C3.4, kin-18, kin-4, lat-1, let-363, let-526, let-711, let-765, lin-13,
lin-36, lin-59, lpd-3, lrp-2, lst-6, M02E1.1, M03C11.3, maco-1, magi-1, mask-1, mel-28, met-2, mig-38, miz-1, mnk-1, mrck-1, mtm-10, mtm-3, mtm-5, nhl-2, nhl-3, nhr-20, npp-3, npp-7, nrps-1,
pac-1, pad-1, par-3, pdzd-8, phka-1, phkb-1, piki-1, pis-1, plx-1, pmr-1, pole-1, ppm-1.D, pqe-1, pqn-20, pqn-41, pqn-80, pqn-87, prp-8, ptp-3, R04E5.8, rabx-5, rbc-1, rbc-2, rbr-2, rhgf-3,
rict-1, rig-4, rin-1, rpi-2, rpm-1, sam-10, sax-2, sax-7, scc-3, scpr-1, sdc-3, sel-2, sel-8, set-16, sin-3, sma-9, smc-4, smk-1, snf-6, snrp-200, snx-27, spc-1, spk-1, ssl-1, sup-17,
sur-2, T04C9.1, T10D4.6, T11G6.5, T24B8.7, T28B11.1, tbc-9, ten-1, tftc-1, tol-1, top-2, tres-1, trpp-9, trr-1, tsct-2, ubr-4, ubr-5, unc-16, unc-26, unc-33, unc-34, unc-40, unc-70, unc-71, unc-73,
vab-1, vps-11, vps-13D, vps-50, W09G3.6, wdfy-3, wnk-1, xpo-1, Y32H12A.8, Y38C1BA.1, Y39G10AR.11, Y50D7A.1, Y50D7A.8, Y57G11C.18, Y60A3A.11, Y71G12B.13, Y75B8A.13, Y79H2A.3, Y92H12A.5, Y92H12BM.1, Y92H12BR.7, zfp-1, ZK524.4, ZK688.5, zyg-9
